microRNA set: hemidesmosome assembly (GO:0031581)
Species: Rattus norvegicus
Database: miEAA, GO Annotations indirect mature

microRNAs (1):
rno-miR-124-3p
